Organism: Homo sapiens
Source: Enrichr library Azimuth 2023
Set type: marker genes of a cell type
Resource: https://azimuth.hubmapconsortium.org/

Genes (9):
- BIRC5 (baculoviral IAP repeat containing 5)
- NUSAP1 (nucleolar and spindle associated protein 1)
- TPX2 (TPX2 microtubule nucleation factor)
- PCLAF (PCNA clamp associated factor)
- TOP2A (DNA topoisomerase II alpha)
- CENPM (centromere protein M)
- ZWINT (ZW10 interacting kinetochore protein)
- CENPF (centromere protein F)
- TYMS (thymidylate synthetase)

Set: PBMC-L3-CD4+ Proliferating T
